Kinase: NEK2 (NIMA related kinase 2)
Species: Homo sapiens
Database: KEA3, prePPI library
Content: binding partners predicted by PrePPI

Interacting proteins (728):
NOTCH1, ABL2, EZH2, PSMD2, DLGAP5, MSH6, MELK, CSNK2A2, PIM2, RBBP7, KIF23, BBS4, CUL2, SUV39H2, STK25, AKT1, PRKCZ, CCNB2, UHMK1, PIM3, RASA1, CCNE2, CDCA3, NPM1, MIS12,
PSMD10, CCNK, MMS19, TPR, AKAP8, CSNK1A1, CCP110, PPP2R5C, CD28, CDCA2, CEP43, TRIM28, GAS2L3, EXO1, DLG1, MACF1, PRKACA, TOP2A, NEK7, NDC80, PRKX, USP9X, CAMK1D, MLH1, HAUS8,
DDX11, SCYL3, PTPN11, KLHDC3, CDKN2D, CDK5, SPTBN4, MARK1, RCC1, TEKT2, HMGB2, BTRC, FOXM1, EIF2S1, SKA2, CAD, CEP55, TEX15, SMC2, RAF1, EGFR, TERF2, CAMKK2, KIF20B, MAK,
TICRR, CDC25A, CLK4, CDC37, SMC1B, PSMC3, MAP3K9, PDS5A, MYLK, CDCA8, MAP3K2, UBE2C, RAD54L, FGFR2, MDM2, NUP43, SYK, YWHAH, INSRR, CALR, GTSE1, MAP2K6, H2AC4, MAPK14, SPAG5,
CUL1, CENPO, PML, TERF1, STK33, ANLN, MCC, ERCC6L, MARK3, TRIM24, PRKACB, RBL1, RIOK3, RPS6KB2, CDC26, NEK11, RHNO1, PDE4DIP, SET, STAG1, VCP, BUB1B, CLK1, CTCF, KIF4B,
MAPK1, PMF1, KIT, NOLC1, IFT140, CEP250, GRK2, PIN1, NEDD1, SPC24, SEH1L, CLEC4C, EP300, TTN, SS18, MAD2L1, LATS1, CEP76, CHUK, GSK3B, SKA1, PIF1, TIPIN, PRKD3, BTK,
TOP3B, WEE2, DDIAS, AKT2, STK3, MIS18BP1, CDC16, LMTK3, HAUS1, FANCD2, CDK1, BIRC5, PPM1G, PKIA, VBP1, SKA3, FER, NME6, TAOK3, CDK12, MCM2, CCNT1, PAK2, ARHGEF2, SMC6,
MAP3K11, PHIP, PRKCH, GMNN, NEK5, TPX2, PPP2R5D, TOP3A, NCAPD2, CUL3, MAP2K7, VRK1, WEE1, KIF3B, BUB3, CDK19, BMX, PAK1, H2AZ2, CDK2, YEATS4, NCAPG2, ARRB2, JUN, INSR,
CDC6, CHEK2, SKP2, CENPE, PINX1, CFAP97, CCNG2, EIF2AK2, CDKL5, CHMP1A, CCNA2, EIF4A2, PSME3, ULK2, MAP3K12, NCAPG, CABLES2, SRPK1, NEK8, IRAK3, MAPRE1, KIF15, MAU2, CKAP2L, DNAJC2,
BORA, SSRP1, CCND1, LIMK1, STAT1, EIF2AK1, GRK4, MAPKAPK5, PLK1, CASP3, PRP4K, PHKG1, KPNA2, CAMK2B, HNRNPA2B1, PPP4C, BRAF, HELLS, MAP4K3, ZW10, CENPF, MAST2, TCF25, KNTC1, SGK3,
PSMC3IP, BRCA2, MYO3A, TOP1, H2AC11, CCND2, STK38L, OXSR1, TSSK2, STK11, GIT1, SMAD3, KHDRBS1, CHEK1, CTNNB1, AGO2, MAEL, FGFR1, LMNB1, IRAK1, SMC3, PAICS, INCENP, MAP3K3, BCCIP,
SLBP, YWHAB, KIF18A, SASS6, SUPT16H, HDAC3, PSMA4, PIWIL1, HSPA2, RITA1, E2F1, ERN1, EDRF1, SPO11, LRRK2, PSMD4, NUP37, HAUS5, RPA1, CLSPN, CDKN2A, DIAPH3, NEK2, HMMR, CDC23,
KIF20A, CDK5R1, CENPH, MND1, NDE1, NCAPD3, AURKA, OIP5, CPEB1, PRKCB, TUBB, ACVR1, DMC1, KIF14, LMTK1, TNIK, TTK, GRB2, MYC, PIWIL2, PPP2R1A, FANCG, DSCC1, AURKAIP1, CDK8,
ITK, RAD51D, CENPI, MAP4K4, PPP1CA, ERBB2, APP, MPHOSPH9, TUBA1B, SFN, NEK10, FANCI, ZAP70, MAP3K13, PRKCI, PAK6, NEK3, HMGB1, ULK3, KIF2A, DTL, TUBG1, ANAPC10, HDAC2, CETN3,
PCM1, PPP2CA, RPS6KA1, ERCC1, UBE2S, HAUS7, MYCBP2, ELAVL1, PPP1CC, CRNKL1, FN1, MAD1L1, MAP3K5, ZWILCH, UBE2I, XRCC2, CHGA, CDKN2C, PRKCD, SRC, MAPRE2, CCNC, SMC1A, SRPK2, MAPK13,
LYN, ANAPC4, TLK2, HAUS6, PSRC1, RPS6KA3, RCOR1, MAPK6, TUBB4B, DYNC1LI1, PRKACG, CDC7, MAP2K2, CKS2, SMARCA4, TUBGCP3, CDKN3, PLK4, RBM7, RAD51B, CDC20, MAD2L2, HORMAD1, MYH9, CCNF,
IKBKB, KDM1A, DCTN1, PAK5, FLT3, OFD1, CCNY, RECQL4, YWHAZ, STK4, CREBBP, NSD2, RAD50, SIK1, PKMYT1, ERN2, TACC3, RAD23B, CCNP, CSNK1G1, MAP3K1, LIG1, CDK9, CHAF1A, INTS13,
HSP90AB1, JAK2, CSN2, CHAF1B, MAPK8IP3, MAP2K1, MRE11, CCNE1, PRKDC, SUMO3, CEP135, ROCK2, CDKL2, MIS18A, AURKC, CUL4A, CNTROB, PRKCE, PDPK1, STK24, KATNA1, CIT, RNF4, RB1, ATRIP,
NUSAP1, MAP3K7, MARK2, RHOB, TUBA1C, TUBE1, MAPKAPK2, PKN3, GRK5, MAPRE3, MSH2, CDK6, ELP1, CDK7, RAD51C, PSKH1, UTP14C, RRS1, SPC25, CAMKK1, NSL1, CCNA1, EIF4EBP1, PDS5B, UBD,
STK38, FBXO5, SYCP3, RBBP5, KMT5A, ANKEF1, CDT1, CDC42BPA, MARK4, MNS1, ANP32B, CDC45, PPP1R2, NTRK3, MTOR, PSMD1, EIF2AK3, SGO2, ODF2, CDK11B, PBK, PIWIL3, CDC27, DAPK3, SUMO2,
SPDL1, KIF18B, VAV3, MAP3K20, KIF2C, LATS2, PRMT5, MAPK8, LIG3, CLK3, CCNB1, YWHAE, TRIP13, HSPA4, HAUS3, CSNK1G2, RAD54B, NBN, NCK1, INTS2, GTPBP4, CUL5, MINK1, PFDN2, DSN1,
ACTL6A, CKAP5, CDK13, RUVBL1, PAFAH1B1, NEK9, PPP1CB, NOTCH2, ESPL1, RCC2, INTS7, PTK2, ACVR1B, GSK3A, PRKCA, GABARAP, YES1, H2AX, RPS6KB1, PHKG2, DNMT1, MCM5, CDK4, PRKCQ, PTPN3,
AATF, CENPA, RAD1, SUV39H1, H3C1, CSNK2A3, RAD51, APC, CCNG1, COPS5, PRKAR2A, AURKB, CEP192, FKBP4, ALK, CDC25C, MKI67, HOXA13, CEP72, HSP90AA1, ABL1, NUMA1, DYNLL1, CEP20, SAC3D1,
STMN1, MAP3K10, MASTL, BMP7, KIF3C, CAPRIN1, ILK, SENP1, CDK3, NCOR1, TP53, PCLAF, ATM, CDK10, H2AZ1, E2F2, ERBB3, PTTG1, RACGAP1, RFWD3, MTBP, SGO1, NEK6, NEK4, RHOA,
FBXO43, PDGFRB, SMURF1, RBBP4, HJURP, MAPK11, CBX5, SYCE2, TRIB3, SYCP1, SMC4, POLA1, NEK1, NCK2, CDC25B, BRCA1, TPM3, DYRK1A, BUB1, MCM3, CPAP, CCNB3, CCDC85A, STK26, CSNK1E,
TMEM67, ANAPC7, TIMELESS, PIM1, ESPN, PIWIL4, NUF2, CSK, ZWINT, RIPK1, PDGFRA, SRPK3, CNOT6, NLK, HDAC1, UXT, CETN2, ANAPC15, HSPA8, MAPK7, PRKAA1, USP39, ILF3, BCR, TRPM7,
RAD9A, SIN3A, BLM, TNK1, MAPK3, KNL1, SACK1D, MAP2K3, ROCK1, VRK2, STK17B, POLQ, TMPO, BRIP1, BOLL, NCAPH, TAF1L, FYN, CDCA5, BARD1, PRKCG, CSNK2A1, ULK1, HSPA5, RAN,
CDC42BPB, IMMT, PFAS, KIF4A, PDPK2P, REXO5, CCDC88A, TRRAP, CKS1B, TGFBR1, CTR9, H2AC21, STAT5B, YWHAG, PEBP1, ASZ1, MEX3B, SUMO1, ANAPC1, ASPM, GADD45A, CCND3, CKAP2, GRK1, KIFC1,
LMTK2, MAP3K21, NIPBL, KIF22, ATF1, PRC1, YWHAQ, PTPA, IGF1R, FANCA, WDR5, RET, EZR, HAUS2, ASF1B, UBR2, PARP1, FZR1, PAK3, PAK4, SEPTIN7, RAD21, SCYL2, TENT4A, MAPK15,
KIF11, TAF1, MAPK12
